Phenotype: abnormal kidney papilla morphology
Species: Mus musculus
Database: Mouse Genome Informatics, Mammalian Phenotype annotations of single-gene genotypes
Description: any structural anomaly of the apex of the renal pyramid that projects into a calyx
Identifier: MP:0004193
Parent terms: is a abnormal kidney pyramid morphology; is a abnormal kidney pelvis morphology
Child terms with annotated genes: absent kidney papilla (2); kidney papillary atrophy (8); kidney papillary hypoplasia (5); short kidney papilla (1)

Genes whose perturbation gives this phenotype (9):
- Ace (angiotensin I converting enzyme): Ace<tm1Keb>/Ace<tm1Keb> PMID:8642790
- Cdkn1c (cyclin dependent kinase inhibitor 1C): Cdkn1c<tm1.1(Cdkn1b*)Kei>/Cdkn1c<+> PMID:19276117; Cdkn1c<tm1Kat>/Cdkn1c<+> PMID:19276117
- Col4a1 (collagen, type IV, alpha 1): Col4a1<tm1.1Ics>/Col4a1<tm1.1Ics> PMID:26260163
- Esrrg (estrogen-related receptor gamma): Esrrg<tm1Rev>/Esrrg<tm1Rev> PMID:21138943
- Lepr (leptin receptor): Lepr<db>/Lepr<db> PMID:5009970
- Mmp14 (matrix metallopeptidase 14 (membrane-inserted)): Mmp14<tm1Ski>/Mmp14<tm1Ski> PMID:20727881
- Mmp17 (matrix metallopeptidase 17): Mmp17<tm1Ski>/Mmp17<tm1Ski> PMID:21347258
- Ptgs2 (prostaglandin-endoperoxide synthase 2): Ptgs2<tm1Unc>/Ptgs2<tm1Unc> PMID:8521477
- Umod (uromodulin): Umod<tm1Xrw>/Umod<tm1Xrw> PMID:20591941

Further genes annotated to more specific terms (9):
- Adamts1 (ADAM metallopeptidase with thrombospondin type 1 motif 1)
- Agt (angiotensinogen)
- Aqp2 (aquaporin 2)
- Crim1 (cysteine rich transmembrane BMP regulator 1)
- Fgf7 (fibroblast growth factor 7)
- Fstl1 (follistatin-like 1)
- Nfat5 (nuclear factor of activated T cells 5)
- Ren1 (renin 1 structural)
- Slc12a1 (solute carrier family 12, member 1)
